# ubiquitin-dependent protein catabolic process

Organism: Aspergillus nidulans FGSC A4
Source: Gene Ontology annotations
Aspect: biological process
Evidence codes: IBA biological aspect of ancestor; IDA direct assay; IEA electronic annotation

The chemical reactions and pathways resulting in the breakdown of a protein or peptide by hydrolysis of its peptide bonds, initiated by the covalent attachment of a ubiquitin group, or multiple ubiquitin groups, to the protein.

Genes annotated directly (4):
- ANIA_10519 (proteasome regulatory particle lid subunit RPN6): involved in, IBA; IEA
- ANIA_10556 (ubiquitin-ubiquitin ligase UFD2): involved in, IBA; IEA
- creB (protein creB): involved in, IDA PMID:11442830
- hulA: involved in, IBA; IEA

Genes annotated directly: involved in, IBA (28):
ANIA_00883 ANIA_01159 ANIA_01167 ANIA_01362 ANIA_01761 ANIA_02442 ANIA_02761 ANIA_03689 ANIA_03716 ANIA_03999 ANIA_05451 ANIA_05668 ANIA_05934 ANIA_06609 ANIA_06905 ANIA_06908 ANIA_07431 ANIA_08844 ANIA_09320 ANIA_10185 ANIA_10228 ANIA_10307 ANIA_10337 ANIA_10394 csnC
samB tom1 ubaA

Genes annotated directly: involved in, IEA (41):
ANIA_00226, ANIA_00329, ANIA_00927, ANIA_01700, ANIA_01746, ANIA_02072, ANIA_02212, ANIA_02213, ANIA_02267, ANIA_02507, ANIA_02731, ANIA_03453, ANIA_03711, ANIA_03923, ANIA_03939, ANIA_04236, ANIA_04272, ANIA_05186, ANIA_05495, ANIA_05793, ANIA_06164, ANIA_06354, ANIA_06913, ANIA_07422, ANIA_07491,
ANIA_10008, ANIA_10722, ANIA_10877, ANIA_11102, ANIA_11218, culA, npl4, pre5, pre8, pre9, prs2, pup2, rpnL, rpt1, rpt3, skpA

Further genes annotated to more specific terms (99):
- ANIA_00436 (ubiquitin-protein ligase RMD5)
- ANIA_00557 (F-box and WD domain protein)
- ANIA_00596 (protein ddbA)
- ANIA_00777 (uncharacterized protein)
- ANIA_00814 (protein cdc20)
- ANIA_00831 (SSH4 family protein)
- ANIA_00905 (putative anaphase-promoting complex component Cut20/Apc4)
- ANIA_00911 (anaphase promoting complex subunit DOC1)
- ANIA_01143 (E3 ubiquitin-protein ligase)
- ANIA_01179 (uncharacterized protein)
- ANIA_01282 (putative Hsc70 cochaperone (SGT))
- ANIA_01293 (vacuolar protein sorting family 37 protein)
- ANIA_01909 (uncharacterized protein)
- ANIA_01922 (proteasome regulatory particle lid subunit RPN7)
- ANIA_01982 (WD40 repeat domain-containing protein)
- ANIA_01995 (uncharacterized protein)
- ANIA_02148 (uncharacterized protein)
- ANIA_02162 (E3 ubiquitin-protein ligase RNF216)
- ANIA_02238 (putative DnaJ domain protein Psi)
- ANIA_02304 (putative UV excision repair protein (RadW))
- ANIA_02413 (ubiquitin-conjugating enzyme E2)
- ANIA_02521 (ubiquitin-binding ESCRT-I subunit protein STP22)
- ANIA_02636 (F-box protein)
- ANIA_02861 (F-box/WD repeat-containing protein)
- ANIA_02961 (HECT-type E3 ubiquitin transferase)
- ANIA_02965 (protein cdhA)
- ANIA_03003 (putative endosome-associated ubiquitin isopeptidase (AmsH))
- ANIA_03061 (AAA family ATPase VPS4)
- ANIA_03111 (CDC26 family anaphase-promoting complex subunit)
- ANIA_03493 (proteasome core particle subunit beta-6-like protein)
- ANIA_04237 (uncharacterized protein)
- ANIA_04492 (proteasome regulatory particle lid subunit RPN11)
- ANIA_04535 (F-box domain protein)
- ANIA_04735 (putative anaphase-promoting complex subunit Apc5)
- ANIA_04800 (WD40 repeat domain-containing protein)
- ANIA_05133 (uncharacterized protein)
- ANIA_05157 (armadillo repeat protein)
- ANIA_05185 (RING-type E3 ubiquitin transferase MAG2)
- ANIA_05209 (F-box protein)
- ANIA_05235 (WD repeat protein)
- ANIA_05351 (putative ubiquitin conjugating enzyme)
- ANIA_05675 (DNA-protein crosslink repair co-factor UBX5)
- ANIA_05710 (VHS domain protein)
- ANIA_05721 (transcriptional repressor TCF25 family protein)
- ANIA_05906 (putative U-box domain protein)
- ANIA_06086 (SCF ubiquitin ligase complex subunit HRT3)
- ANIA_06136 (E3 ubiquitin-protein ligase SSM4)
- ANIA_06854 (Apc13 domain protein)
- ANIA_06898 (ESCRT-III subunit protein DID4)
- ANIA_06920 (ESCRT-III subunit protein VPS24)
- ANIA_06988 (proteasome regulatory particle base subunit RPT6)
- ANIA_07037 (ESCRT-II subunit protein VPS36)
- ANIA_07047 (protein-degrading AAA family ATPase MSP1)
- ANIA_07106 (ESCRT-II subunit protein SNF8)
- ANIA_07501 (uncharacterized protein)
- ANIA_07579 (proteasome regulatory particle base subunit RPN10)
- ANIA_07704 (WD repeat PLAP family protein)
- ANIA_08002 (anaphase promoting complex subunit CDC16)
- ANIA_08013 (anaphase promoting complex subunit CDC23)
- ANIA_08017 (uncharacterized protein)
- ANIA_08051 (F-box domain protein)
- ANIA_08258 (E2 ubiquitin-conjugating protein UBC7)
- ANIA_08909 (F-box protein)
- ANIA_09113 (Leucine Rich Repeat domain protein)
- ANIA_09437 (ubiquitin-protein ligase RKR1)
- ANIA_10020 (proteasome regulatory particle base subunit RPN1)
- ANIA_10129 (ESCRT-I subunit protein VPS28)
- ANIA_10206 (CDC26 family anaphase-promoting complex subunit)
- ANIA_10673 (putative nuclear serine protease HtrA2/Nma111)
- ANIA_10769 (putative DUF814 domain protein)
- ANIA_10874 (ubiquitin-conjugating enzyme E2)
- ANIA_11164 (putative Ran-binding protein (RanBP10))
- bimA
- bimE
- bro1 (putative signal transduction protein BroA)
- cdc48 (AAA family ATPase CDC48)
- cpcB (guanine nucleotide-binding protein subunit beta)
- dscA (ubiquitin-protein ligase dscA)
- fes1 (Hsp70 nucleotide exchange factor fes1)
- fyv10
- grrA
- hrdA (E3 ubiquitin-protein ligase HRD1)
- hse1
- pre1 (proteasome core particle subunit beta 4)
- pre2 (proteasome core particle subunit beta 5)
- pre3 (proteasome core particle subunit beta 1)
- pre4 (proteasome core particle subunit beta 7)
- pre6 (proteasome core particle subunit alpha 4)
- prs3 (proteasome core particle subunit beta 6 inpE)
- pup1 (proteasome core particle subunit beta 2)
- pup3 (proteasome core particle subunit beta 3)
- rpn8 (proteasome regulatory particle lid subunit RPN8)
- rpt4 (proteasome regulatory particle base subunit RPT4)
- sconB
- snf7
- sts1
- ubx1
- uvsJ
- vps27 (ESCRT-0 subunit protein VPS27)

Identifier: GO:0006511
Synonyms: ubiquitin-dependent protein breakdown; ubiquitin-dependent protein catabolism; ubiquitin-dependent protein degradation; ubiquitin-dependent proteolysis
Parent terms: is a modification-dependent protein catabolic process
Child terms with annotated genes: proteasome-mediated ubiquitin-dependent protein catabolic process (110); ubiquitin-dependent protein catabolic process via the multivesicular body sorting pathway (17)
